# abetalipoproteinemia

Organism: Homo sapiens
Source: Harmonizome dataset HPO Gene-Disease Associations
Set type: phenotype
Association: gene-phenotype associations by mapping disease genes to disease phenotypes
Measurement: association by data aggregation

A hypolipoproteinemia that is characterized by an inablility to fully absorb dietary fats, cholesterol and fat-soluble vitamins, has_physical_basis_in an autosomal recessive disorder of lipid metabolism caused by mutation of the microsomal triglyceride transfer protein that catalyzes the transport of lipids (TRIGLYCERIDES; CHOLESTEROL ESTERS; PHOSPHOLIPIDS) and is required in the secretion of BETA-LIPOPROTEINS (low density lipoproteins or LDL). (Human Disease Ontology, DOID_1386)

Genes (1):
- MTTP (microsomal triglyceride transfer protein)

Link: http://compbio.charite.de/hpoweb/showterm?id=HP:0008181
